# Cutaneous syndactyly of toes

Organism: Homo sapiens
Source: Human Phenotype Ontology gene annotations

A soft tissue continuity in the anteroposterior axis between adjacent foot digits that involves at least half of the proximodistal length of one of the two involved digits; or, a soft tissue continuity in the A/P axis between two digits of the foot that does not meet the prior objective criteria.

Genes with this phenotype in their diseases (12):
- MYH8 (myosin heavy chain 8): trismus-pseudocamptodactyly syndrome (OMIM:158300)
- NECTIN1 (nectin cell adhesion molecule 1): cleft lip/palate-ectodermal dysplasia syndrome (OMIM:225060)
- SLC39A8 (solute carrier family 39 member 8): SLC39A8-CDG (ORPHA:468699, occasional)
- FGFR2 (fibroblast growth factor receptor 2): Apert syndrome (OMIM:101200, 2/2)
- EP300 (EP300 lysine acetyltransferase): Menke-Hennekam Syndrome 2 (OMIM:618333, 1/2)
- RPL10 (ribosomal protein L10): intellectual developmental disorder, X-linked, syndromic 35 (OMIM:300998, 1/4)
- NOG (noggin): brachydactyly type B2 (OMIM:611377, frequent)
- SMARCAD1 (SNF2 related chromatin remodeling ATPase with DExD box 1): BASAN syndrome (OMIM:129200, occasional)
- CREBBP (CREB binding lysine acetyltransferase): Menke-Hennekam syndrome 1 (OMIM:618332, 7/24)
- GLI3 (GLI family zinc finger 3): polydactyly, postaxial, type A1 (OMIM:174200, 6/10)
- FAT4 (FAT atypical cadherin 4): van Maldergem syndrome 2 (OMIM:615546, 1/1)
- FGF9 (fibroblast growth factor 9): multiple synostoses syndrome 3 (OMIM:612961, very rare)

Further genes annotated to more specific terms (39):
- CRNKL1 (crooked neck pre-mRNA splicing factor 1)
- FAAP100 (FA core complex associated protein 100)
- CACNA1C (calcium voltage-gated channel subunit alpha1 C)
- MAP3K20 (mitogen-activated protein kinase kinase kinase 20)
- GABRA3 (gamma-aminobutyric acid type A receptor subunit alpha3)
- SC5D (sterol-C5-desaturase)
- TOP2B (DNA topoisomerase II beta)
- DHCR7 (7-dehydrocholesterol reductase)
- SCARF2 (scavenger receptor class F member 2)
- CAMTA1 (calmodulin binding transcription activator 1)
- SMOC1 (SPARC related modular calcium binding 1)
- HOXD13 (homeobox D13)
- DYRK1A (dual specificity tyrosine phosphorylation regulated kinase 1A)
- ZRSR2 (zinc finger CCCH-type, RNA binding motif and serine/arginine rich 2)
- CILK1 (ciliogenesis associated kinase 1)
- NECTIN4 (nectin cell adhesion molecule 4)
- FEM1B (fem-1 homolog B)
- TRRAP (transformation/transcription domain associated protein)
- GTF3C3 (general transcription factor IIIC subunit 3)
- SLC13A1 (solute carrier family 13 member 1)
- MCTP2 (multiple C2 and transmembrane domain containing 2)
- DEAF1 (DEAF1 transcription factor)
- MAU2 (MAU2 sister chromatid cohesion factor)
- PRKD1 (protein kinase D1)
- PSMD12 (proteasome 26S subunit, non-ATPase 12)
- RNU5B-1 (RNA, U5B small nuclear 1)
- ATP9A (ATPase phospholipid transporting 9A)
- MECP2 (methyl-CpG binding protein 2)
- FGF16 (fibroblast growth factor 16)
- BCOR (BCL6 corepressor)
- SVBP (small vasohibin binding protein)
- EBF3 (EBF transcription factor 3)
- IQCE (IQ motif containing E)
- TP63 (tumor protein p63)
- FGFR1 (fibroblast growth factor receptor 1)
- TM2D3 (TM2 domain containing 3)
- TBC1D32 (TBC1 domain family member 32)
- GJA1 (gap junction protein alpha 1)
- HYAL2 (hyaluronidase 2)

Identifier: HP:0010621
Synonyms: Cutaneous syndactyly of feet; soft tissue syndactyly of toes; Webbed skin of toes
Parent terms: is a Toe syndactyly; is a Cutaneous syndactyly
Child terms with annotated genes: 2-3 toe cutaneous syndactyly (33); 1-2 toe complete cutaneous syndactyly (1); 2-4 toe cutaneous syndactyly (5); 4-5 toe cutaneous syndactyly (2); 3-4 toe cutaneous syndactyly (4)
